Gene set: regulation of interleukin-2 production
Species: Homo sapiens
Database: Harmonizome dataset GO Biological Process Annotations 2015
Description: Any process that modulates the frequency, rate, or extent of interleukin-2 production. (Gene Ontology, GO_0032663)
Link: http://amigo.geneontology.org/amigo/term/GO:0032663
Set type: biological process

Genes (47):
ABL1 ABL2 CARD11 CARD9 CARMIL2 CCR2 CD276 CD28 CD34 CD3E CD4 CD80 CD83 CD86 FOXP3 GATA3 GLMN HDAC7 IL17F IL1A IL1B IL20RB IRF4 KAT5 LAG3
MALT1 MAP3K7 NOD2 PDE4B PDE4D PRKCQ PRKD2 PRNP RIPK2 RUNX1 SASH3 SFTPD STAT5A STAT5B TNFAIP3 TNFSF4 TRAF2 TRAF6 TRIM27 VSIG4 VTCN1 XCL1
